GO term: dolichyl-phosphate beta-D-mannosyltransferase activity
Species: Mus musculus
Database: Gene Ontology annotations
Description: Catalysis of the reaction: GDP-mannose + dolichyl phosphate = GDP + dolichyl D-mannosyl phosphate.
Identifier: GO:0004582
Synonyms: dolichol-phosphate-mannose synthase activity; DPM synthase activity
Parent terms: is a mannosyltransferase activity
Aspect: molecular function
Evidence codes: IBA biological aspect of ancestor; IEA electronic annotation; IMP mutant phenotype; ISO sequence orthology; ISS sequence or structural similarity

Genes annotated directly (2):
- Dpm1 (dolichyl-phosphate mannosyltransferase subunit 1, catalytic): enables, IMP (occurs in T cell) PMID:9535917; IEA; ISO; ISS; 1 more
- Dpm2 (dolichyl-phosphate mannosyltransferase subunit 2, regulatory): enables, ISO; ISO PMID:9724629
